# tendon

Organism: Danio rerio
Source: ZFIN single-gene phenotypes, by affected structure or process
Aspect: zebrafish anatomy

Dense regular connective tissue that connects muscle to bone.

Genes whose perturbation gives this phenotype (2):
- psmb1 (proteasome 20S subunit beta 1): (disorganized) psmb1<hi2939Tg/hi2939Tg>; zf393Tg ZDB-PUB-240823-2; (morphology) psmb1<hi2939Tg/hi2939Tg>; zf393Tg ZDB-PUB-240823-2
- scxa (scleraxis bHLH transcription factor a): (collagen fibril organization decreased process quality) scxa<kg170/kg170>; hu5910Tg (AB) ZDB-PUB-190518-9

Identifier: ZFA:0005647
Parent terms: is a portion of connective tissue
